Y-form DNA binding
Candida dubliniensis CD36, Gene Ontology annotations

Binding to a DNA segment shaped like a Y. This shape occurs when DNA contains a region of paired double-stranded DNA on one end and a region of unpaired DNA strands on the opposite end.

Identifier: GO:0000403
Synonyms: splayed Y-form DNA binding
Parent terms: is a DNA secondary structure binding
Aspect: molecular function
Evidence codes: IEA electronic annotation

Genes annotated directly (1):
- YBL053 (Ybl053p): enables, IEA
